Transcription factor: ATF4 (activating transcription factor 4)
Species: Homo sapiens
Database: ChEA3 tissue library, brain
Content: genes co-expressed with the factor in samples of this tissue

Co-expressed genes (300):
ATF4P1, ATF4P2, RPL11, RPS13, RPL28, RPS17, RPL24, RPL10A, RPL22, RPL12, TKT, RPL36, NACA, RPL35, YBX1, RPS16, RPS12, RPL6, RPL19, RPS8, RPL14, ANP32B, RPL32, RPS21, RPL13A,
RPLP2, CTB-63M22.1, NOP53, RPL17, RPL13, RPS20, RPS2, RPL18, RPS23, RPL7A, EIF1, RPL30, RPL27, RPSA, RPS26, PCBP2, SLC25A6, FAU, RPL38, BTF3, RPS6, EIF4A1, RPL37A, RPL37, AC016739.2,
RPL31, RP11-864N7.2, PTBP1, RPL4, AC010970.2, RPL35A, PABPC1, PCBP1, RPL26, OAZ1, RP11-621K7.1, RP11-36C20.1, RACK1, ERP29, RPL36A, RPS29, RPS24, RPS18, SESN2, LRRC75A, AC006386.1, AC012005.1, RPS7, SHMT2, AC090498.1,
RPS4X, NME2, HES4, RPS25, RPS15, PPDPF, UBE2I, SRSF9, RPL10, PHB2, AC018738.2, RANBP1, RPL23AP42, UBA52, RPS10, ZNF90, CFL1, HINT1, RPL36AL, RP11-452G18.2, FAM110A, HMGN1, RPS27, RPL17-C18orf32, MKNK2,
RPS5, RPL23, RPL8, SLC25A3, NUCLEOLIN, EEF1B2, PABPN1, GNB2, SMARCD1, FBL, GYPC, RPS28, UBE2S, NACA4P, COX5A, GARS1, MTA1, RALY, RP11-314A20.1, SNRPF, MZT2B, RPS9, TCF3, RPLP0, KHSRP,
HNRNPUL1, HNRNPM, GADD45GIP1, PRMT1, COX7C, RP11-475C16.1, HNRNPAB, TMA7, RCN1, EIF4EBP1, RPL27A, RPL23A, RPL18A, H3-3A, ATP5F1AP2, RPLP0P2, TPT1, PPP1R14B, BRI3, RPS28P7, NACA2, RP11-290O12.1, LOC102724594, CLTA, LSM4,
RP11-234N17.1, RBM3, RPS12P5, RPL36A-HNRNPH2, ANKRD19P, RAD9A, H1-10, MARCKSL1, C1QBP, UQCRH, FGFBP3, TRIR, RPS4XP22, PSMA7, EIF3K, ATP5MG, SNRPA, RPL3P4, CTDNEP1, PRELID1, NDUFS6, ODC1, TRIB3, SERF2, RPL5,
MIF, PTMS, KDELR1, RPL12P38, RPS19, EEF2, RP3-476K8.4, TTYH1, IGF2BP1, MDK, RPL41, CENPV, GATC, TYMS, KHDRBS1, AC107983.4, IGDCC3, FUS, ATF5, EIF3F, STK40, SF3A1, GATAD2A, ECI1, ATXN2L,
EIF3CL, ATP5F1E, MIDN, PDAP1, METRN, NOL7, PDCD5, YBX3, HNRNPD, MACROH2A2, ILF3, AC000089.3, RP11-691N7.6, COTL1, RPL29, PPP4C, MEX3A, TSPAN18, RCOR2, CTD-2287O16.1, CHAC1, GLRX5, SNRPB, HMGA1, MAGEF1,
CDT1, SLC3A2, CYC1, SELENOH, YIPF2, RPLP1, DTX4, SEC61B, SRM, SERBP1, PSMD8, MSI1, CEBPB, BRD2, NR2F2, SNRPD1, RP11-349G13.2, EIF2S2, UBE2D2, RP11-302I18.1, RPS3, CTD-2248H3.1, CBX1, ELOB, TUFM,
EIF3H, RP11-326C3.4, EIF3J, SLC1A5, P2RY11, LAPTM4B, TRMT112, RNF122, RP11-11A9.1, H2AC18, H2AX, CDC34, OR51A9P, RP11-11A9.2, XBP1, SNRPFP4, LOC401913, EIF5AL1, SNRPD3, DDIT4, NDUFAF8, OR7L1P, NME4, ZNF428, RP11-560O20.1,
AURKAIP1, NDUFC2-KCTD14, DUT, BMP15, NSA2, TMEM258, TRBV24OR9-2, FOXP4, CRABP2, SAFB, AC092566.1, PRPF19, OR6C64P, NDUFA6, ATP5MC3, IRX3, OPN1MW, STAB1, NPC2, LMNB1, ENPP7P13, PRYP4, RLN3, RNF126, URM1
